Organism: Mus musculus
Source: miEAA, GO Annotations indirect mature

microRNAs (15):
- mmu-miR-10a-5p
- mmu-miR-10b-5p
- mmu-miR-149-5p
- mmu-miR-1933-3p
- mmu-miR-3081-3p
- mmu-miR-3082-5p
- mmu-miR-30e-5p
- mmu-miR-339-5p
- mmu-miR-340-5p
- mmu-miR-3470b
- mmu-miR-431-5p
- mmu-miR-668-3p
- mmu-miR-669e-5p
- mmu-miR-694
- mmu-miR-706

microRNA set: 1-alkyl-2-acetylglycerophosphocholine esterase activity (GO:0003847)
